Disease: nephronophthisis 2
Species: Danio rerio
Database: Alliance of Genome Resources disease annotations
Description: A nephronophthisis that has material basis in homozygous or compound heterozygous mutation in the INVS gene on chromosome 9q31.
Identifier: DOID:0111113
Synonyms: infantile nephronophthisis; infantile nephronophthisis 2; NPH2; NPHP2
Parent terms: is a nephronophthisis
Evidence codes: IEA electronic annotation

Associated genes (1):
- invs (inversin): implicated via orthology, IEA based on INVS (Hsa), Invs (Mmu)
